Set: establishment of melanosome localization
Species: Homo sapiens
Database: Harmonizome dataset GO Biological Process Annotations 2023
Description: The directed movement of a melanosome to a specific location. (Gene Ontology, GO_0032401)
Link: http://amigo.geneontology.org/amigo/term/GO_0032401
Set type: biological process
Association: gene-biological process associations from curated gene annotations
Measurement: association by literature curation

Genes (17):
ARL6 BBS2 BBS5 BBS7 BLOC1S3 BLOC1S5 BLOC1S6 GPR143 MKKS MLPH MREG MYO5A RAB11A RAB11B RAB17 RAB27A SHROOM2
